microRNA set: KIR3DX1
Species: Homo sapiens
Database: miEAA, miRTarBase mature

microRNAs (21):
hsa-miR-6821-3p, hsa-miR-6075, hsa-miR-4662a-5p, hsa-miR-6858-3p, hsa-miR-6790-3p, hsa-miR-197-3p, hsa-miR-6843-3p, hsa-miR-1224-3p, hsa-miR-575, hsa-miR-2392, hsa-miR-26b-5p, hsa-miR-6832-5p, hsa-miR-411-5p, hsa-miR-483-5p, hsa-miR-6848-3p, hsa-miR-1303, hsa-miR-4676-5p, hsa-miR-640, hsa-miR-193b-5p, hsa-miR-1193, hsa-miR-378a-5p
